Gene list: desmosome organization
Species: Homo sapiens
Database: Harmonizome dataset GO Biological Process Annotations 2025
Description: A process that is carried out at the cellular level which results in the assembly, arrangement of constituent parts, or disassembly of a desmosome. A desmosome is a patch-like intercellular junction found in vertebrate tissues, consisting of parallel zones of two cell membranes, separated by an space of 25-35 nm, and having dense fibrillar plaques in the subjacent cytoplasm. (Gene Ontology, GO_0002934)
Link: http://amigo.geneontology.org/amigo/term/GO:0002934
Set type: biological process
Association: gene-biological process associations from curated gene annotations
Measurement: association by literature curation

Genes (11):
DSG2, DSG3, DSPP, FZR1, JUP, PKP1, PKP2, PKP3, PRKCA, RCAN1, SNAI2
